# Small Scapula MP:0004343

Organism: Mus musculus
Source: Enrichr library MGI Mammalian Phenotype Level 4 2024
Set type: genes associated with a phenotype
Resource: http://www.informatics.jax.org/

Genes (10):
- Bmper (BMP-binding endothelial regulator)
- Cacna1s (calcium channel, voltage-dependent, L type, alpha 1S subunit)
- Chst11 (carbohydrate sulfotransferase 11)
- Fgfr2 (fibroblast growth factor receptor 2)
- Lmx1b (LIM homeobox transcription factor 1 beta)
- Postn (periostin, osteoblast specific factor)
- Sox9 (SRY (sex determining region Y)-box 9)
- Tbx15 (T-box 15)
- Tent5a (terminal nucleotidyltransferase 5A)
- Tnni2 (troponin I, skeletal, fast 2)
